Gene list: arcn1
Organism: Homo sapiens
Source: Harmonizome dataset GeneRIF Biological Term Annotations
Set type: biological term
Association: gene-biological term associations from literature-supported statements describing functions of genes
Measurement: association by literature curation
archain 1. This gene maps in a region, which include the mixed lineage leukemia and Friend leukemia virus integration 1 genes, where multiple disease-associated chromosome translocations occur. It is an intracellular protein. Archain sequences are well conserved among eukaryotes and this protein may play a fundamental role in eukaryotic cell biology. It has similarities to heat shock proteins and clathrin-associated proteins, and may be involved in vesicle structure or trafficking. [provided by RefSeq, Jul 2008] (NCBI Entrez Gene Database, 372)

Genes (2):
PHLDB1, ARCN1
